# ZKSCAN3 (zinc finger with KRAB and SCAN domains 3)

Organism: Homo sapiens
Source: ChEA3 tissue library, colon
Content: genes co-expressed with the factor in samples of this tissue

Co-expressed genes (300):
PCDHA4, TCAF2, L2HGDH, ZNF493, C2CD3, CASP14, ORC6, RP5-1000K24.2, GNRHR2, TOGARAM2, CFAP251, ZC3H11D, CYP4F8, KIR3DX1, SLC1A6, BSND, ZNF445, MGAT4C, RP11-402K9.1, GPR137C, MCF2L2, SRD5A1, CACNA1A, ADAM32, CCDC144A,
CCL16, SCRG1, FBXO15, OR11A1, FGF13, GLB1L3, PARP15, CFAP69, ZFP42, YWHAQP5, LINC02898, CHRNB4, CLN5, SCD5, KLRD1, RP11-583F2.1, LRTM3, PPP5D1P, RP11-386I23.1, TTC7B, MORN3, PLEKHD1, SLC7A14, TMC2, CPAMD8,
SPTLC3, PGBD4, NXNL2, HTN1, TCTN1, SPATA6L, ABCC9, EFCAB6, CCDC122, ADGRD2, GRM1, ERVW-1, CSMD3, RILPL1, ACBD7, PLA2G2C, RP11-809N15.3, OPRM1, ZSCAN30, XKR5, CCDC169, GLIPR1L2, TBC1D7, TEX35, CACNG8,
KIF6, NEK5, BTBD7P1, CDH7, MTCO3P21, CYB5R5, SLC9A4, SEC14L6, TP63, RP11-58E21.1, ANKRD7, USP8, AP006285.1, AP006285.2, AP003068.18, UNC13C, CTD-2062F14.2, ZYG11A, HTRA4, ZNF225, ARHGAP22, RP11-169L17.3, CD300LD, DRC8, CNR2,
ZNF716, TPH2, TNFRSF9, ZNF780A, TMPRSS11B, EML6, INTU, PGBD2, SLITRK5, FAM228B, CLLU1, SSTR2, RP11-484L7.1, ZNF626, ZNF826P, CCT6B, PKD1L2, HSP90AB7P, CFAP221, FAM227A, CTSLP2, SLFN12L, TRAPPC3L, RP11-484L7.2, RGSL1,
DENND2C, ZNF99, OLA1P3, AP002962.1, PLA2G4D, RBM22P2, GYG2P1, TMEM213, CYP46A1, C2orf81, NWD1, LCLAT1, ZNF37BP, SLC19A4P, ANKRD20A8P, GTF2IP7, KCNA7, LDHAL6CP, CACNB4, ARMC10, KYNU, IQCF3, NPFFR1, CDKL5, ZNF382,
ZNF667, MTO1, RP11-624J6.2, AC063976.7, SLCO1A2, CFAP74, NTRK3, HNRNPA1P54, RPS4XP5, ZNF419, DYNAP, SLC36A2, SLC36A3, ZNF891, SHISA9, RP11-526D8.7, OPHN1, LCMT2, TMEM78, CYP1A2, ADAMTS16, CFAP107, EPPIN, AC009060.1, PRND,
RP11-354K4.1, AP4S1, C12orf60, GBP1P1, GRM6, ZNF562, KIN, CDK4P1, KCNV1, AC008132.13, KLHL33, BEND2, MTRFR, C2orf92, GSG1, SULT1C5P, CRPPA, GALR1, TPTE2P2, PRDM14, CNDP1, TCF23, ZNF527, AC073333.1, IDO2,
CTCFL, POU5F2, CRYBB2P1, SAG, ATAD3C, RP11-358L22.2, ACOXL, RP11-574M7.1, RP11-99A14.1, RAX2, LPAL2, STK31, PCDHA9, ZNHIT3, PINLYP, TECRL, TRMT9B, EFHC1, CFAP92, DNAH11, ASB18, FBXW12, A2ML1, ZNF480, ZDHHC15,
POTEC, ZNF774, KCNB1, ZBTB8B, ST8SIA5, SLC35E3, ZNF26, AVL9, SLC4A8, CCDC38, RP11-307A17.2, CTD-2206N4.4, MYLK3, PLEKHA5, ZNF542P, SFT2D3, MAGI2, ARHGAP28, MYO15A, GRM7, PDE11A, OPA3, ANKRD30B, PATE2, CCDC30,
TRPM8, OR4A49P, OR7D2, ZNF333, RP11-111M22.2, ASPA, ORC4, NANOG, GPR26, TPRXL, RHD, DMC1, FAM186A, TGM5, RP1-217P22.2, TTC34, VWA5B1, KCNH5, FGF12, KLF8, FTO, EYS, RP11-451G4.2, SFXN2, PLEKHA1,
SRARP, RP11-597G23.1, FAM9C, ZNF675, CCDC144BP, SLC16A7, ZNF713, RAD51D, ACADL, NFX1, PNLIPRP1, LRRC69, FAM221A, CIMIP5, SCN3B, SV2B, RP11-179A10.2, SLC24A2, WHAMMP2, HTN3, XRCC2, CEACAM22P, WDR17, CORIN, TCEANC2
